Gene list: CAPS2-AS1
Species: Homo sapiens
Database: Enrichr library lncHUB lncRNA Co-Expression
Set type: genes whose expression correlates most with the named gene across public RNA-seq samples
Resource: https://amp.pharm.mssm.edu/lnchub/

Genes (100):
- ADAMTS2 (ADAM metallopeptidase with thrombospondin type 1 motif 2)
- ARHGAP28 (Rho GTPase activating protein 28)
- ASH1L (ASH1 like histone lysine methyltransferase)
- BBS10 (Bardet-Biedl syndrome 10)
- BBS9 (Bardet-Biedl syndrome 9)
- BCL9 (BCL9 transcription coactivator)
- BHLHE22 (basic helix-loop-helix family member e22)
- BOD1 (biorientation of chromosomes in cell division 1)
- BORCS5 (BLOC-1 related complex subunit 5)
- C19orf38 (chromosome 19 open reading frame 38)
- CBY3 (chibby family member 3)
- CCDC59 (coiled-coil domain containing 59)
- CCT2 (chaperonin containing TCP1 subunit 2)
- CDC5L (cell division cycle 5 like)
- CENPQ (centromere protein Q)
- CFAP418 (cilia and flagella associated protein 418)
- CHODL (chondrolectin)
- CNOT2 (CCR4-NOT transcription complex subunit 2)
- CNTN5 (contactin 5)
- COL14A1 (collagen type XIV alpha 1 chain)
- COL5A2 (collagen type V alpha 2 chain)
- COL6A3 (collagen type VI alpha 3 chain)
- COMP (cartilage oligomeric matrix protein)
- DCAF12L2 (DDB1 and CUL4 associated factor 12 like 2)
- DCC (DCC netrin 1 receptor)
- DDIT3 (DNA damage inducible transcript 3)
- DIRC1 (disrupted in renal carcinoma 1)
- DKK2 (dickkopf Wnt signaling pathway inhibitor 2)
- DSEL (dermatan sulfate epimerase like)
- E2F7 (E2F transcription factor 7)
- ELN (elastin)
- EVC2 (EvC ciliary complex subunit 2)
- FAM133A (family with sequence similarity 133 member A)
- FFAR3 (free fatty acid receptor 3)
- FKBP14 (FKBP prolyl isomerase 14)
- FKBP9 (FKBP prolyl isomerase 9)
- FRS2 (fibroblast growth factor receptor substrate 2)
- GARS1 (glycyl-tRNA synthetase 1)
- GBA1 (glucosylceramidase beta 1)
- GPC6 (glypican 6)
- GPR42 (G protein-coupled receptor 42)
- GPX8 (glutathione peroxidase 8 (putative))
- HERPUD2 (HERPUD family member 2)
- HS3ST4 (heparan sulfate-glucosamine 3-sulfotransferase 4)
- HSP90AB1 (heat shock protein 90 alpha family class B member 1)
- HYCC1 (hyccin PI4KA lipid kinase complex subunit 1)
- IGF2BP3 (insulin like growth factor 2 mRNA binding protein 3)
- IHO1 (interactor of HORMAD1 1)
- ITM2A (integral membrane protein 2A)
- JAZF1 (JAZF zinc finger 1)
- KBTBD2 (kelch repeat and BTB domain containing 2)
- KLHL7 (kelch like family member 7)
- KRR1 (KRR1 small subunit processome component)
- LRP6 (LDL receptor related protein 6)
- LTBP4 (latent transforming growth factor beta binding protein 4)
- MAML1 (mastermind like transcriptional coactivator 1)
- MARS1 (methionyl-tRNA synthetase 1)
- METTL13 (methyltransferase 13, eEF1A N-terminus and K55)
- METTL25 (methyltransferase like 25)
- MMP14 (matrix metallopeptidase 14)
- MMP16 (matrix metallopeptidase 16)
- MMUT (methylmalonyl-CoA mutase)
- MYRFL (myelin regulatory factor like)
- NAP1L1 (nucleosome assembly protein 1 like 1)
- NAV3 (neuron navigator 3)
- NID1 (nidogen 1)
- NUP42 (nucleoporin 42)
- OR1G1 (olfactory receptor family 1 subfamily G member 1)
- OR2M4 (olfactory receptor family 2 subfamily M member 4)
- OS9 (OS9 endoplasmic reticulum lectin)
- PCDH18 (protocadherin 18)
- PDZRN3 (PDZ domain containing ring finger 3)
- PLAC9 (placenta associated 9)
- PLEKHA8 (pleckstrin homology domain containing A8)
- PTGES3 (prostaglandin E synthase 3)
- PTGFR (prostaglandin F receptor)
- PYGO2 (pygopus family PHD finger 2)
- RP9 (RP9 pre-mRNA splicing factor)
- RUSC1 (RUN and SH3 domain containing 1)
- S1PR2 (sphingosine-1-phosphate receptor 2)
- SCAF11 (SR-related CTD associated factor 11)
- SGCG (sarcoglycan gamma)
- SH3PXD2B (SH3 and PX domains 2B)
- SLC35B2 (solute carrier family 35 member B2)
- SPDL1 (spindle apparatus coiled-coil protein 1)
- SPMIP4 (sperm microtubule inner protein 4)
- SYDE1 (synapse defective Rho GTPase activating protein 1)
- TBC1D9B (TBC1 domain family member 9B)
- TMEM119 (transmembrane protein 119)
- TMEM26 (transmembrane protein 26)
- TRIL (TLR4 interactor with leucine rich repeats)
- TSHZ3 (teashirt zinc finger homeobox 3)
- TWIST2 (twist family bHLH transcription factor 2)
- UBTD2 (ubiquitin domain containing 2)
- XKR3 (XK related 3)
- YEATS4 (YEATS domain containing 4)
- YY1AP1 (YY1 associated protein 1)
- ZFHX4 (zinc finger homeobox 4)
- ZNF367 (zinc finger protein 367)
- ZNF454 (zinc finger protein 454)
